Gene set: ccl17
Species: Homo sapiens
Database: Harmonizome dataset GeneRIF Biological Term Annotations
Description: chemokine (C-C motif) ligand 17. This antimicrobial gene is one of several Cys-Cys (CC) cytokine genes clustered on the q arm of chromosome 16. Cytokines are a family of secreted proteins involved in immunoregulatory and inflammatory processes. The CC cytokines are proteins characterized by two adjacent cysteines. The cytokine encoded by this gene displays chemotactic activity for T lymphocytes, but not monocytes or granulocytes. The product of this gene binds to chemokine receptors CCR4 and CCR8. This chemokine plays important roles in T cell development in thymus as well as in trafficking and activation of mature T cells. [provided by RefSeq, Sep 2014] (NCBI Entrez Gene Database, 6361)
Set type: biological term
Association: gene-biological term associations from literature-supported statements describing functions of genes
Measurement: association by literature curation

Genes (27):
- TSLP (thymic stromal lymphopoietin)
- CCL27 (C-C motif chemokine ligand 27)
- CCL17 (C-C motif chemokine ligand 17)
- CCL22 (C-C motif chemokine ligand 22)
- RHOA (ras homolog family member A)
- CCR4 (C-C motif chemokine receptor 4)
- CCL20 (C-C motif chemokine ligand 20)
- IL13 (interleukin 13)
- ROCK1 (Rho associated coiled-coil containing protein kinase 1)
- SELE (selectin E)
- CCL11 (C-C motif chemokine ligand 11)
- ICAM1 (intercellular adhesion molecule 1)
- PDCD1LG2 (programmed cell death 1 ligand 2)
- CCR10 (C-C motif chemokine receptor 10)
- STAT6 (signal transducer and activator of transcription 6)
- IL5 (interleukin 5)
- CXCL8 (C-X-C motif chemokine ligand 8)
- CXCL12 (C-X-C motif chemokine ligand 12)
- CXCL10 (C-X-C motif chemokine ligand 10)
- PI16 (peptidase inhibitor 16)
- CD274 (CD274 molecule)
- PDCD1 (programmed cell death 1)
- CCL2 (C-C motif chemokine ligand 2)
- NOD1 (nucleotide binding oligomerization domain containing 1)
- CXCL9 (C-X-C motif chemokine ligand 9)
- IL18 (interleukin 18)
- IL9 (interleukin 9)
